# COP9 signalosome

Organism: Aspergillus nidulans FGSC A4
Source: Gene Ontology annotations
Aspect: cellular component
Evidence codes: IBA biological aspect of ancestor; IDA direct assay; IEA electronic annotation

A protein complex that catalyzes the deneddylation of proteins, including the cullin component of SCF ubiquitin E3 ligase; deneddylation increases the activity of cullin family ubiquitin ligases. The signalosome is involved in many regulatory process, including some which control development, in many species; also regulates photomorphogenesis in plants; in many species its subunits are highly similar to those of the proteasome.

Genes annotated directly (8):
- csnA: part of, IDA PMID:17470786; IBA
- csnB: part of, IDA PMID:17470786; IBA
- csnC: part of, IDA PMID:17470786; IBA
- csnD (protein csnD): part of, IBA; IEA
- csnE (protein csnE): part of, IDA PMID:17470786; IBA; IEA
- csnF: part of, IDA PMID:17470786; IBA; IEA
- csnG: part of, IDA PMID:17470786; IBA
- csnH: part of, IBA; IEA

Identifier: GO:0008180
Synonyms: COP9 complex; CSN
Parent terms: is a nuclear protein-containing complex
